Organism: Homo sapiens
Source: miEAA, miRTarBase mature

microRNAs (42):
hsa-miR-1180-5p hsa-miR-16-5p hsa-miR-30a-5p hsa-miR-199a-5p hsa-miR-3529-5p hsa-miR-5579-5p hsa-miR-5589-3p hsa-miR-548am-3p hsa-miR-4773 hsa-miR-548x-3p hsa-miR-597-5p hsa-miR-335-5p hsa-miR-584-5p hsa-miR-6832-3p hsa-miR-379-5p hsa-miR-4482-5p hsa-miR-548ah-3p hsa-miR-548aj-3p hsa-miR-4768-5p hsa-miR-3121-3p hsa-miR-495-3p hsa-miR-6873-3p hsa-miR-7114-3p hsa-miR-548j-3p hsa-miR-668-3p
hsa-miR-93-3p hsa-miR-3130-5p hsa-miR-6756-3p hsa-miR-548aq-3p hsa-miR-384 hsa-miR-5688 hsa-miR-4451 hsa-miR-6845-3p hsa-miR-545-3p hsa-miR-3127-3p hsa-miR-548ae-3p hsa-miR-6833-3p hsa-miR-5582-3p hsa-miR-627-3p hsa-miR-2053 hsa-miR-4650-3p hsa-miR-4729

microRNA set: HSPA5
